# interleukins

Organism: Homo sapiens
Source: Harmonizome dataset GeneRIF Biological Term Annotations
Set type: biological term
Association: gene-biological term associations from literature-supported statements describing functions of genes
Measurement: association by literature curation

Genes (21):
- ACE (angiotensin I converting enzyme)
- CXCL8 (C-X-C motif chemokine ligand 8)
- ETS1 (ETS proto-oncogene 1, transcription factor)
- FLG (filaggrin)
- GSTM1 (glutathione S-transferase mu 1)
- IL10 (interleukin 10)
- IL12B (interleukin 12B)
- IL13 (interleukin 13)
- IL15 (interleukin 15)
- IL18 (interleukin 18)
- IL1B (interleukin 1 beta)
- IL2 (interleukin 2)
- IL4 (interleukin 4)
- IL6 (interleukin 6)
- IRF1 (interferon regulatory factor 1)
- MAFB (MAF bZIP transcription factor B)
- MAPK1 (mitogen-activated protein kinase 1)
- MAPK3 (mitogen-activated protein kinase 3)
- MKNK1 (MAPK interacting serine/threonine kinase 1)
- TGFB1 (transforming growth factor beta 1)
- XRCC6 (X-ray repair cross complementing 6)
